microRNA set: GO0001968 fibronectin binding
Species: Mus musculus
Database: miEAA, miRWalk GO mature

microRNAs (28):
mmu-let-7b-5p, mmu-miR-122-5p, mmu-miR-124-3p, mmu-mir-132, mmu-miR-132-3p, mmu-miR-136-5p, mmu-miR-149-5p, mmu-miR-150-5p, mmu-miR-15a-5p, mmu-miR-16-5p, mmu-miR-181a-5p, mmu-miR-19b-3p, mmu-miR-204-5p, mmu-miR-20b-5p, mmu-miR-212-3p, mmu-miR-223-3p, mmu-miR-24-3p, mmu-miR-26a-5p, mmu-miR-297a-5p, mmu-miR-320-3p, mmu-miR-340-5p, mmu-miR-34b-5p, mmu-miR-362-5p, mmu-miR-425-5p, mmu-miR-541-5p,
mmu-miR-758-3p, mmu-miR-9-5p, mmu-miR-93-5p
